# IGROV1

Organism: Homo sapiens
Source: Harmonizome dataset CCLE Cell Line Gene Mutation Profiles
Set type: cell line
Association: gene-cell line associations by mutation of gene in cell line
Measurement: gene mutation by hybrid capture sequencing

Genes (348):
ABI1, ABL1, ACACA, ACACB, ACVR1, ACVR1C, ACVR2A, ACVRL1, ADAM12, ADAM18, ADAM28, ADAM32, ADAMTS19, AFDN, AGAP2, AGAP2-AS1, AIFM1, AKAP12, AKAP6, AKAP9, ALPK2, AR, ARHGAP29, ARHGDIB, ARHGEF12,
ARID1A, ASPH, ATF2, ATIC, ATM, ATP10A, ATP8B1, B3GALT6, BAG4, BCL2L11, BCL3, BCL9, BCR, BICRA, BID, BIRC6, BLM, BMPR1B, BRCA1, BRCA2, BRD3, BUB1, CACNA1F, CACNB2, CARD9,
CASP1, CASP10, CASP8, CBL, CCDC170, CCDC50, CCNB1IP1, CCR6, CDC42BPA, CDH11, CDK11A, CDK14, CDKN2C, CDX2, CEP43, CHD1, CHD8, CHEK1, CHRNB4, CHUK, CLK1, CLTCL1, CNTN1, CNTN6, COQ8A,
CREBBP, CRYBG1, CSMD3, CSNK1E, CSNK1G3, CTBP2, CUBN, CXCR4, CYP3A4, DDX10, DGKG, DIABLO, DICER1, DIP2C, DLC1, DLL1, DNAH8, DNMT3B, DST, EEF1D, EGFR, EHBP1, EIF2B5, EIF4G1, ELK1,
EP300, EPHA2, EPHA4, EPHA5, EPHA6, EPHA7, EPHB6, ERBB3, ERCC2, ETV1, F8, FASN, FASTK, FBLN5, FBN1, FER, FGF4, FGFR3, FH, FLI1, FLNA, FN1, FOXP1, GAK, GLI3,
GRAMD1B, GRIA3, GTSE1, GUCY2C, GUCY2F, HAPLN1, HCK, HDAC8, HDLBP, HECW1, HEPH, HERC2, HIF1A, HLF, HMMR, HNF1A, HNF1B, HSP90AB1, HSPB8, IKBKB, ILK, INHBA, IRS2, ITGA7, ITK,
ITPR1, JAK1, JAK3, KDR, KIAA1549, KLK7, KMT2A, KMT2C, KPNA5, KTN1, LAMA1, LATS2, LIFR, LIMK2, LRP2, LRRC2, LRRK2, MAGEB16, MAML3, MAP2K1, MAP2K4, MAP3K1, MAP3K12, MAP3K14, MAP3K2,
MAP3K21, MAP3K6, MAP3K8, MAP3K9, MAP4K3, MAPK12, MAPK14, MAPK8IP2, MAPKAPK3, MAPKAPK5, MAPKBP1, MASTL, MAX, MCF2, MECOM, MGA, MKRN3, MLH1, MLLT3, MLLT6, MMP2, MRE11, MSH3, MSH6, MSN,
MTCL1, MYH9, MYLK, MYO3A, MYO3B, NAV3, NCAM1, NCOA1, NCOA2, NCOA3, NEK9, NEXMIF, NF2, NFATC1, NIPBL, NKX2-1, NLRP1, NLRP6, NOTCH1, NOTCH2, NOTCH3, NPM1, NPR1, NR1H2, NTRK1,
NUTM1, OBSCN, OLFM4, OMD, OSR1, PAK4, PALB2, PAX3, PAX5, PCM1, PCSK7, PDGFRA, PI4KA, PI4KB, PIK3C2G, PIK3CA, PIK3CB, PIKFYVE, PIP4K2B, PLCB2, PLCG2, PLEKHA5, PLK1, PLK2, PMS1,
PNCK, PPP3R2, PRKCG, PRKCH, PRKDC, PRRX1, PTEN, PTK7, PTPN11, RABEP1, RAD50, RAPGEF2, RARB, RASA1, RBBP8, RELA, RET, RHOA, RICTOR, RIMS2, ROCK1, ROR1, RPGRIP1, RPL22, RPS6KA5,
RPS6KA6, RPS6KB1, RPS6KL1, RUNX1T1, SEPTIN6, SEPTIN9, SETDB1, SHC1, SIK1, SIK2, SLK, SMAD2, SMAD4, SMAD7, SMARCA4, SMG1, SMURF1, SMURF2, SPTAN1, SRPK1, STAG3, STARD3, STAT5B, STK31, STK33,
STRADA, SULF1, TAOK3, TCF3, TEK, TENM1, TEX14, TFDP1, TFPT, TG, TGFB2, TIAM1, TLN1, TLR3, TLR9, TMEM123, TNFRSF18, TNIK, TNK2, TNKS2, TNNI3K, TOP2A, TOPBP1, TP53, TP63,
TRIB2, TRIM28, TRIM42, TRPM6, TSC2, TSSK6, TTK, TTN, TYK2, UBE3B, UBR5, ULK4, UNC13C, UNC79, USP6, VEGFC, VPS13B, WDHD1, WNK2, WNK4, XPA, ZNF423, ZNF521
